# O-methyltransferase activity

Organism: Bos taurus
Source: Gene Ontology annotations
Aspect: molecular function
Evidence codes: IBA biological aspect of ancestor; IEA electronic annotation

Catalysis of the transfer of a methyl group to the oxygen atom of an acceptor molecule.

Genes annotated directly (2):
- BCDIN3D (BCDIN3 domain containing RNA methyltransferase): enables, IEA; IBA
- MEPCE (methylphosphate capping enzyme): enables, IBA; IEA

Genes annotated directly: enables, IEA (10):
- ASMT (acetylserotonin O-methyltransferase)
- ASMTL (acetylserotonin O-methyltransferase like)
- CMTR1 (cap methyltransferase 1)
- CMTR2 (cap methyltransferase 2)
- COMT (catechol-O-methyltransferase)
- COMTD1 (catechol-O-methyltransferase domain containing 1)
- COQ3 (coenzyme Q3, methyltransferase)
- HENMT1 (HEN methyltransferase 1)
- LOC132344461 (probable bifunctional dTTP/UTP pyrophosphatase/methyltransferase protein)
- TOMT (transmembrane O-methyltransferase)

Further genes annotated to more specific terms (9):
- DCPH1 (damage control phosphatase 1)
- FTSJ3 (FtsJ RNA 2'-O-methyltransferase 3)
- ICMT (isoprenylcysteine carboxyl methyltransferase)
- LCMT1 (leucine carboxyl methyltransferase 1)
- MRM1 (mitochondrial rRNA methyltransferase 1)
- MRM2 (mitochondrial rRNA methyltransferase 2)
- PCMT1 (protein-L-isoaspartate (D-aspartate) O-methyltransferase)
- PCMTD1 (protein-L-isoaspartate (D-aspartate) O-methyltransferase domain containing 1)
- PCMTD2 (protein-L-isoaspartate (D-aspartate) O-methyltransferase domain containing 2)

Identifier: GO:0008171
Parent terms: is a methyltransferase activity
Child terms with annotated genes: methyltransferase cap1 activity (2); carboxyl-O-methyltransferase activity (6); catechol O-methyltransferase activity (2); acetylserotonin O-methyltransferase activity (1); 3-demethylubiquinol 3-O-methyltransferase activity (1); RNA 2'-O-methyltransferase activity (5); 3-demethylubiquinone 3-O-methyltransferase activity (1); methyltransferase cap2 activity (1); RNA 5'-gamma-phosphate methyltransferase activity (1)
